Organism: Homo sapiens
Source: ChEA3 tissue library, other lower GI
Content: genes co-expressed with the factor in samples of this tissue

Co-expressed genes (300):
MARF1, POGZ, CSRNP2, PARP6, MAP3K12, ZSCAN26, GABBR1, MEF2A, NIPAL2, ARHGAP21, ZKSCAN8, DDX42, SNX1, EFCAB14, RALGAPB, CDC16, ZNF532, VIM, ATMIN, PKD2, XPO7, TMEM39A, WAC, PTPRM, GPR107,
UBP1, ATP2B4, SEPTIN2, ZNF516, SEC31A, TEAD1, TRERF1, PHC1, ZMYND11, FOXJ2, WDR19, SPARC, ZNF318, RP13-685P2.7, DDX5, CDK19, TPM4, OSBPL9, SLC71A1, SEC24D, PTPN21, CH17-164J11.1, TMEM131, SLC2A10, EIF4G2,
BACE1, TAB2, CASC3, BICRAL, SPIN1, NSMAF, MIA3, GOLGA5, PPP2CB, SLC7A6, MAT2A, WDR48, ZNF740, SPART, ZC3H7A, ACIN1, TSC1, SLFN11, RHOBTB1, SUPT7L, TCF12, FOXJ3, KCTD7, ARCN1, SLC9D1,
RYK, TRAF5, DDR2, RNF150, SPIRE1, POGK, CEP95, TBX3, SNX19, STAT2, SNAI2, DZIP1, ANKRD10, HERC2P2, ARNT, PPP1R8, AHSA2P, CYB5D1, NEK9, TUB, ELP1, HP1BP3, COG6, NEMP1, SDC2,
ATXN1L, MORF4L2, SEC31B, GTPBP2, AIDA, MSL1, SH3PXD2A, RANBP9, GOLGA8A, SS18, WNK1, MAP4K5, ZNF266, DDX47, RCBTB1, RNF38, ZNF436, MEX3C, APBB2, SLC71A2, OGT, RPRD1B, HOXD10, TSPYL4, RAB23,
TNKS, JAK1, ELOVL5, ARHGEF7, PTGR3, NPEPPS, ANKRD28, ATP2A2, PDE8A, ASAP2, MTMR1, TNRC6A, ACVR1, ITGB1, ENTPD4, EPS8, RECK, MTMR2, UBTD2, AP1G1, LDB1, SIN3A, INTS8, SEC24B, EIF4G3,
SF3B1, RP11-690I21.1, FNDC3A, YWHAQ, RP11-488L18.6, C21orf140, PPP3CB, MAP3K7, AP3M1, TBC1D4, XPOT, SAP30L, HGSNAT, WDR11, PRRC1, PRRX1, ADAM33, NPIPA1, STK36, STX16, DMTF1, BTBD1, ZNF621, EWSR1, MYOF,
MAGEC3, GSK3B, CUL4A, CCDC6, POLR2M, ZFAND5, CACHD1, NSF, KIDINS220, ERMP1, ATXN10, SUN1, SOCS5, YLPM1, SEMA5A, UBQLN2, RBM5, ADNP, TSHZ3, WDR47, SETD5, FAM120A, ATG2B, CNOT8, OXSR1,
PATL1, FRMD6, CUL4B, CCDC50, RCOR1, SLC35E2B, GTF3C4, INTS3, WDR26, MAPK8, UBQLN1, DCTN4, PAFAH1B1, CTD-2010I16.1, GPRASP1, SOS1, FAN1, PDCD6IP, AADAT, TNKS2, TMEM43, FNBP4, GARIN1A, NRDC, PRKD3,
PHF21A, PIP5K1A, SERINC3, RP4-614C10.1, CUL3, POGLUT3, USP32P2, COPB2, PWWP3B, PAK2, DCAF8, WDR75, UBE2Z, USO1, TUSC3, AFF4, SRSF6, COL5A2, STT3A, WDFY1, TJP1, RBFOX2, PHTF2, RBL2, EGFR,
GSPT1, ATP2C1, SRSF5, ZNF41, ZFYVE9, ZNF623, SETD7, GIT2, COL3A1, UBXN2B, SLC39A6, WT1, PCNX4, IRS1, SHANK1, PRKAR1A, FOXL2NB, UBR7, MFN1, TXNRD3, DOCK1, ATXN1, FBXO38, HBP1, FUBP3,
PITPNB, NFYA, HNRNPUL2, C5orf15, RASA1, F3, PAIP1, MCFD2, ADAM9, MMP14, FHIP2A, FAM168B, NT5C2, UBE4A, FZD6, UBFD1, ARMCX2, ARMCX3, ZNF146, KLHL9, CTD-2224J9.8, PHF10, ZBTB1, DESI2, FAP

Transcription factor: ZNF251 (zinc finger protein 251)
